Organism: Homo sapiens
Source: Enrichr library Rare Diseases AutoRIF ARCHS4 Predictions
Set type: genes associated with a disease
Resource: https://amp.pharm.mssm.edu/geneshot/

Genes (200):
CXCL17, PLEKHS1, DYNLRB2, SPAG8, CNGA4, C22orf15, ADH7, CFAP141, DNAJA4, MARCHF10, TPPP3, ALOX15, AGBL2, CETN2, ALDH3B1, CFAP77, TUBA4B, SLC22A4, WFDC6, DNAI2, SAXO2, SERPINB11, RIBC1, ATP2C2, C1orf87,
CAPS, TTC29, CCDC190, DNAI1, CROCC, CRACDL, CFAP221, WDR38, DHRS9, PIERCE1, DNAH10, CDHR4, CIMIP1, SPEF1, TMEM231, LDLRAD1, UBXN10, DCDC2B, SPAG17, TSPAN1, CFAP91, CFAP276, BBOF1, EFHC1, CFAP57,
DRC1, DTHD1, DNAH12, ODAD3, CROCC2, SRD5A2, DNAH5, MAPK15, AK7, HYDIN, TEKT1, VWA3A, CIMIP2B, CFAP184, ODAD2, RSPH1, TTLL10, DNALI1, MORN5, DRC3, ABCA13, CFAP90, CFAP45, SAXO4, CYP2B7P,
SPATA18, CCDC33, ADGB, C11orf16, ARMC3, IFT172, NHLRC4, CCDC187, CAPSL, NWD1, LRRC43, GSTA2, ANKRD66, APOBEC4, RSPH4A, CCDC40, CDHR3, C7orf57, DNAH1, BPIFB1, CCDC146, TMEM190, DRC7, RP11-467J12.4, TTC21A,
CAPN9, TEKT2, DNAH11, EFHB, AK8, CHST9, ZBBX, CFAP157, KIF19, CFAP100, CFAP53, FOXJ1, CYP4B1, LRRC46, MUC20, GAS2L2, CFAP206, DUOX1, CFAP65, CFAP70, SCGB3A1, FRMPD2, C11orf97, GSTA1, RSPH10B,
LRRC10B, AGR3, DRC9, ROPN1L, CFAP263, PRR29, DNAH2, CCDC60, CLXN, MS4A8, CFAP43, SLC44A4, CELSR1, DNAAF3, AQP5, TTLL9, CACNG6, CFAP144, DNAI3, FANK1, DNAH9, ERICH3, DNAAF1, MAP3K19, FAM81B,
CYP2F1, ODAD4, SLPI, BAIAP3, SPAG6, ODAD1, CLIC6, CR392000.1, MUC15, PLEKHG7, CCDC78, SPEF2, DYDC2, ECRG4, ZMYND10, SNTN, DNAH3, DNAH7, TEKT4, TOGARAM2, TSPAN19, SCGB1A1, ECT2L, FAM216B, MSMB,
CDS1, NEK10, HOATZ, STOML3, CFAP46, DZIP1L, FHAD1, LRRC23, VWA3B, CFAP73, LRRC71, LOC102723475, CFAP126, CCDC17, RP1, CIBAR2, PRDX5, CABCOCO1, CIMAP3, TIPE1, CFAP52, CFAP44, WFDC2, DNAH6, CD164L2

Gene set: Kartagener syndrome
